Organism: Mus musculus
Source: miEAA, NPInter mature

microRNAs (1):
mmu-miR-6240

microRNA set: A930104D05Rik
